Apoptosis suppressors, FerrDb: gene and evidence
Organism: Homo sapiens
Each line gives the evidence, then the gene.

GOBP: negative regulation of apoptotic process [IL2 inhibits Apoptosis; go] -> IL2
GOBP: negative regulation of apoptotic process [ACKR3 inhibits Apoptosis; go] -> ACKR3
GOBP: negative regulation of apoptotic process [CFLAR inhibits Apoptosis; go] -> CFLAR
GOBP: negative regulation of apoptotic process [UCP2 inhibits Apoptosis; go] -> UCP2
GOBP: negative regulation of apoptotic process [NRP1 inhibits Apoptosis; go] -> NRP1
GOBP: negative regulation of apoptotic process [PTGS2 inhibits Apoptosis; go] -> PTGS2
GOBP: negative regulation of apoptotic process [TERT inhibits Apoptosis; go] -> TERT
GOBP: negative regulation of apoptotic process [GBA1 inhibits Apoptosis; go] -> GBA1
GOBP: negative regulation of apoptotic process [PROC inhibits Apoptosis; go] -> PROC
GOBP: negative regulation of apoptotic process [ANXA1 inhibits Apoptosis; go] -> ANXA1
GOBP: negative regulation of apoptotic process [HSF1 inhibits Apoptosis; go] -> HSF1
GOBP: negative regulation of apoptotic process [UNG inhibits Apoptosis; go] -> UNG
GOBP: negative regulation of apoptotic process [OXR1 inhibits Apoptosis; go] -> OXR1
GOBP: negative regulation of apoptotic process [GATA6 inhibits Apoptosis; go] -> GATA6
GOBP: negative regulation of apoptotic process [NAA16 inhibits Apoptosis; go] -> NAA16
GOBP: negative regulation of apoptotic process [NCKAP1L inhibits Apoptosis; go] -> NCKAP1L
GOBP: negative regulation of apoptotic process [PRAMEF22 inhibits Apoptosis; go] -> PRAMEF22
GOBP: negative regulation of apoptotic process [SON inhibits Apoptosis; go] -> SON
GOBP: negative regulation of apoptotic process [LIMS2 inhibits Apoptosis; go] -> LIMS2
GOBP: negative regulation of apoptotic process [ATOH1 inhibits Apoptosis; go] -> ATOH1
GOBP: negative regulation of apoptotic process [MAPK8IP2 inhibits Apoptosis; go] -> MAPK8IP2
GOBP: negative regulation of apoptotic process [DLL1 inhibits Apoptosis; go] -> DLL1
GOBP: negative regulation of apoptotic process [CRIPTO inhibits Apoptosis; go] -> CRIPTO
GOBP: negative regulation of apoptotic process [HSP90B1 inhibits Apoptosis; go] -> HSP90B1
GOBP: negative regulation of apoptotic process [PRAMEF25 inhibits Apoptosis; go] -> PRAMEF25
